Organism: Homo sapiens
Source: Gene Ontology annotations
Aspect: molecular function
Further genes annotated only to more specific terms: 2202
Evidence codes: IBA biological aspect of ancestor; IDA direct assay; IEA electronic annotation; IMP mutant phenotype; ISS sequence or structural similarity; NAS non-traceable author statement; TAS traceable author statement

Genes annotated directly (15):
- PLA2G6 (phospholipase A2 group VI): enables, TAS
- ABHD4 (abhydrolase domain containing 4, N-acyl phospholipase B): enables, TAS; IEA
- CMBL (carboxymethylenebutenolidase homolog): enables, IDA PMID:20177059; TAS; IEA
- KLK13 (kallikrein related peptidase 13): enables, IDA PMID:14687906; IEA
- OVCA2: enables, NAS PMID:11979432; IBA
- ENPP2 (ectonucleotide pyrophosphatase/phosphodiesterase 2): enables, TAS PMID:7982964; IEA
- THTPA (thiamine triphosphatase): enables, TAS PMID:11827967
- ABHD14B (abhydrolase domain containing 14B): enables, IDA PMID:14672934; TAS; IBA
- CEL (carboxyl ester lipase): enables, TAS PMID:2265692
- HINT1 (histidine triad nucleotide binding protein 1): enables, IDA PMID:16835243; IBA
- FIGNL1 (fidgetin like 1): enables, ISS
- PLPP6 (phospholipid phosphatase 6): enables, TAS; IEA
- ACHE (acetylcholinesterase (Yt blood group)): enables, IDA PMID:1517212
- GLA (galactosidase alpha): enables, TAS PMID:7911050
- QNG1 (Q-nucleotide N-glycosylase 1): enables, TAS

Genes annotated directly: enables, IEA (136):
PPEF2, PPP6C, DPYSL5, CTSD, NUDT5, ACP7, CAD, ENTPD3, KLK11, ACY1, DPYSL4, LIPE, DESI1, AMDHD2, PPP3CC, SMPD1, NUDT10, ENPP1, GUSB, PNPLA4, PPP5C, PM20D1, DCTD, DPYS, SMPDL3A,
RBBP9, KLK14, NUDT6, OPLAH, PPA1, ASRGL1, PNPLA2, MPPE1, CDA, EXOG, AGA, NUDT1, ENTPD4, PNPLA3, NDST1, ENTPD5, CNDP1, PPP3CB, APOBEC3H, DUSP11, CPPED1, NUDT3, GLB1, KLK7, NUDT2,
CRMP1, PPP3CA, HEXB, GGH, APOBEC3C, CNDP2, ADAT2, OTUB1, NDST4, NOTUM, PPP2CB, DPYSL2, ADPRM, APOBEC3A, NUDT11, CDADC1, LYPLA2, KLK15, MAN2A1, NUDT4, KLK5, GBA1, TASP1, DHX58, NT5E,
GDA, IFIH1, MPPED2, ENPP3, DPYSL3, ENTPD6, NUDT18, MPPED1, PPP4C, MRE11, POR, ENTPD2, APOBEC3B, PPEF1, DAGLA, NANP, PPP1CC, LYPLAL1, DCP2, LYPLA1, UPF1, DCPS, ACMSD, DBR1, PNPLA1,
AICDA, VCP, NUDT17, ENTPD1, NUDT13, ERCC3, AADAC, APOBEC1, TMEM62, ENTPD7, RIDA, NDST2, PPP2CA, APOBEC3F, NUDT12, KLK9, A0AAQ5BHU3, ENDOD1, PPP1CA, TMPPE, ENDOG, APOBEC3D, AMDHD1, FBH1, PNPLA5,
DFFB, NUDT4B, PPP1CB, ACP5, ENTPD8, PM20D2, NCEH1, APOBEC3G, SMPDL3B, OTUB2, NDST3

Genes annotated directly: enables, IEA; IBA (4):
AFMID, AADACL3, AADACL4, AADACL2

Genes annotated directly: enables, IBA (8):
ADTRP, AIG1, EPHX3, EPHX4, HINT2, SERHL, SERHL2, TMEM86A

Shown not to apply (1):
- TRPM2 (transient receptor potential cation channel subfamily M member 2): enables, IMP PMID:27383051

Complexes and other annotated entities (1):
- Translation elongation factor 1, EEF1A1 variant complex: enables, NAS PMID:37082266

GO term: hydrolase activity
Catalysis of the hydrolysis of various bonds, e.g. C-O, C-N, C-C, phosphoric anhydride bonds, etc.
Identifier: GO:0016787
Parent terms: is a catalytic activity
Child terms with annotated genes: peptidase activity (612); hydrolase activity, acting on ester bonds (720); hydrolase activity, acting on glycosyl bonds (125); hydrolase activity, acting on ether bonds (12); hydrolase activity, acting on carbon-nitrogen (but not peptide) bonds (131); hydrolase activity, acting on acid anhydrides (837); hydrolase activity, acting on carbon-carbon bonds (4); hydrolase activity, acting on phosphorus-nitrogen bonds (2); hydrolase activity, acting on sulfur-nitrogen bonds (1); serine hydrolase activity (203); protein-phosphatidylethanolamide deconjugating activity (4); hydrolase activity, acting on carbon-sulfur bonds (1); cytosine C-5 DNA demethylase activity (1); palmitoyl hydrolase activity (15)
